Organism: Caenorhabditis elegans
Source: Gene Ontology annotations
Aspect: biological process
Evidence codes: IGI genetic interaction

Genes annotated directly (1):
- vps-35 (Vacuolar protein sorting-associated protein 35): involved in, IGI with UniProtKB:P37840 (occurs in cholinergic neuron) PMID:25533483

Further genes annotated to more specific terms (12):
chs-1, arf-6, egg-2, bbs-8, cnt-1, egg-3, egg-4, F19C7.8, cbd-1, egg-1, egg-5, T02G5.3

GO term: positive regulation of protein localization to cell periphery
Any process that activates or increases the frequency, rate or extent of protein localization to cell periphery.
Identifier: GO:1904377
Synonyms: up regulation of protein localization to cell periphery; up-regulation of protein localization to cell periphery; upregulation of protein localization to cell periphery
Parent terms: is a positive regulation of protein localization; is a regulation of protein localization to cell periphery
Regulates: positively regulates protein localization to cell periphery
Child terms with annotated genes: positive regulation of protein localization to plasma membrane (6); positive regulation of protein localization to ciliary membrane (2); positive regulation of protein localization to cell cortex (7)
